Organism: Gallus gallus
Source: Gene Ontology annotations
Aspect: molecular function
Evidence codes: IEA electronic annotation

Genes annotated directly (2):
- RSF1 (remodeling and spacing factor 1): enables, IEA
- SMARCA5 (SWI/SNF related, matrix associated, actin dependent regulator of chromatin, subfamily a, member 5): enables, IEA

Further genes annotated to more specific terms (4):
- SMARCAD1 (SWI/SNF-related, matrix-associated actin-dependent regulator of chromatin, subfamily a, containing DEAD/H box 1)
- SMARCA1 (SWI/SNF related, matrix associated, actin dependent regulator of chromatin, subfamily a, member 1)
- SMARCA2 (SWI/SNF related, matrix associated, actin dependent regulator of chromatin, subfamily a, member 2)
- SMARCA4 (SWI/SNF related, matrix associated, actin dependent regulator of chromatin, subfamily a, member 4)

GO term: histone octamer slider activity
A chromatin remodeler activity that slides core histone octamers along chromosomal DNA.
Identifier: GO:0140751
Synonyms: histone octamer sliding activity
Parent terms: is a ATP-dependent chromatin remodeler activity
Child terms with annotated genes: nucleosome array spacer activity (5)
